Organism: Homo sapiens
Source: MSigDB 2026.2.Hs, Human Phenotype Ontology

Members (16):
LCP2, IL2RG, ITPR3, RAC2, AK2, EXTL3, BCL11B, FOXN1, STN1, IKZF2, DCLRE1C, MAN2B2, DMRT2, RPA1, PSMB9, PTCRA

Gene set: HP_ABNORMALLY_LOW_T_CELL_RECEPTOR_EXCISION_CIRCLE_LEVEL
Abnormally low T cell receptor excision circle level. Reduced level of T cell receptor excision circle (TRECs) as measured by the TREC assay. Late in maturation, 70% of thymocytes that will ultimately express alpha/beta-T cell receptors form a circular DNA TREC from the excised TCRdelta gene that lies within the TCRalpha genetic locus. The circles are stable but do not increase following cell division and, therefore, become diluted as T cells proliferate. A quantitative polymerase chain reaction (PCR) reaction across the joint of the circular DNA provides the TREC copy number, a marker of newly-formed, antigenically-naïve thymic emigrant T cells. [PMID:22001765]
Exact source: HP:0031545
